Experiment (factor, cell type, genome): CEBPB HEPG2 HG19
Species: Homo sapiens
Database: ChEA3, ENCODE ChIP-seq library
Content: genes bound by the factor in one ENCODE ChIP-seq experiment

Putative targets (3329):
NSUN5, ZNF808, FTL, AGT, GATC, SLC35A5, PPIL4, BCL2L2-PABPN1, PDK1, NUCLEOLIN, AFG2B, MIR4453, SOX4, RMRP, NQO2, REXO2, RNASE4, SLC25A32, ZACN, TAX1BP1, TRUB1, NAT10, NRDC, SYBU, ACADM,
MIR3143, RBBP8, MIR145, FBXO31, SNX15, SLC36A4, PMS2, ZNF25, WFDC3, RNASEH1, HSPD1, DUSP11, PNP, SNORA21, WDR43, STRIP1, KCTD13, PPA2, ZNF767P, ATXN2L, H2BC21, HDLBP, SUPT4H1, SSBP1, NIT2,
JPX, TTF2, DNAJB11, BFAR, NOC4L, ZNF417, MIR2110, ZKSCAN5, TERF1, MIR1181, ATP6V1G2, ACOX1, TMED2, GXYLT1, YWHAB, GLS, GUSB, SLC30A5, RHOQ, ZNF587, MIR3649, ZNF280A, DRAM1, DOP1B, RAN,
GPX2, CCDC107, MTHFD1L, TTLL1, OLMALINC, SLTM, INTS4, GOT2, RNF24, MGMT, VEGFD, GCC1, ACTN1, ACOX2, EXD2, FBXO38, SECISBP2, C5AR2, GBE1, RPL11, ZNF423, GPALPP1, FRAS1, UBN2, AP3B2,
SBDS, MATCAP2, H2AC15, ABHD2, CHGA, ZEB1, ZC3H6, SYF2, MTHFD2, CEP20, TERF2, SLC6A9, ATF2, ADM, SERPINA3, TPT1, MSH2, MMAB, OGT, MTO1, SCARNA2, PRNP, RPL23A, CDC20B, GCKR,
NEK3, CTCF, UBR2, SKA3, F11, AJUBA, SLC39A14, SLPI, NRAD1, EFCAB14, ZNF573, MAEL, LRRC59, MYSM1, POLR2L, FAM86FP, MAST4, IMPA1, SNORD68, MIR663A, SRRM1, HMOX1, RALGAPB, H2AZ1, ZBTB1,
SENP2, SMG8, HOXD11, ARIH1, NAB2, LMBR1L, BBS9, SRC, MANSC1, NABP2, LYRM1, APOA1, SLC27A4, ERLEC1, HOMER1, METTL15, ANKRD1, RPS20, TAF1D, SPTY2D1, TBCC, MAPKBP1, CHD6, KAAG1, E4F1,
TPD52L2, MLH1, TMEM208, JMY, HMGXB3, APLF, STOML2, FAABTP, RNASEH2A, CHCHD4, SMARCA5, INF2, SRI, ZNF416, RHPN1, CCNQ, DDX11L2, DHRS1, DCTN1, PRPF8, ZNF790, MCTS1, HSPA9, MARF1, SNRPB,
SPRYD7, TRAPPC6A, HSDL2, TOX3, MFAP4, SLC4A1AP, ARRB2, NFKBIL1, MIR130B, SLC38A2, H4C4, PLAAT5, CCNL1, NUP50, PIGK, SETMAR, FKTN, BEST1, NSUN6, HCG11, NSRP1, COTL1, PSMB1, EFR3A, FRZB,
SPEF2, ZBTB14, PIGC, CCDC57, MIS18BP1, PLD1, MOSPD2, GFER, ATP6AP2, OPLAH, MIR3692, RECQL5, TOPORS, CSF3R, TOMM5, DNAJA3, FARS2, MIR3154, NUFIP1, PSEN1, DHRS12, NGDN, REV1, NDUFS7, ZNF274,
SPHK2, OCEL1, ABCA15P, QKI, ARMC12, MLXIP, TEN1, TBP, SREBF1, MED28, ANKRD13D, GGH, SNORA50C, DNMT3A, TMED7-TICAM2, LMO4, THAP9, TMEM41B, MAP3K3, NPSR1-AS1, KLC1, SACK1A, THAP4, ZDHHC9, RNF167,
EIF3M, PHLDA1, OGA, CCT5, ZCCHC7, GALNS, MAGT1, ACADSB, EIF2B4, ZNF341, GABARAPL1, DDX52, MAVS, FN1, NDUFA11, TUBA8, RAD21, ATP5MC1, RPL21, IQCN, RAP2B, RNF8, TRAPPC3, RSBN1, ACD,
ATPSCKMT, ADAM28, MFSD8, KIF18B, KANSL2, TRMT61B, MAK16, UGGT1, TMED10, MORN1, FGA, FCRLA, ZNF268, ANKRD27, ROCK2, HAS2-AS1, ZNF549, SLF2, MEFV, KBTBD3, HNRNPF, EWSR1, ATF1, FOXJ3, MIR1908,
DTWD2, FAM234A, TBL3, DUS4L, PRSS33, PP2D1, RNF182, FBXO33, RSL24D1, WBP4, RNF113A, CCT3, MPV17L2, GEMIN5, INPP5J, TNFRSF10A, SNAI3-AS1, FASTKD4, MALAT1, VPS29, MED8, WHAMM, KNL1, HSPE1, OLAH,
FOS, ACBD6, MIR4268, CARD9, DZANK1, KAT7, METTL2B, EEF1AKMT1, PLEKHJ1, XYLB, RABL2A, AK4, RUVBL2, H2BC3, MED29, GPX4, STK35, ORMDL1, TMEM67, RIT1, MIR4684, GOLPH3L, ISG15, BCAT1, MANBAL,
FRY, RAD9B, RASSF9, HUS1, SAR1A, PEX16, TSN, SETD7, ZNF571, MED30, OBI1, GGT7, SIX5, FASTKD5, ZBTB24, HINT2, ATG9A, TUT1, AGGF1, MAP4, SPPL2A, PIAS3, NEIL3, MED23, APEH,
ABCA17P, FBXO22, TMC7, MSL1, MIR3178, GAST, DIS3L2, IL1RAP, EVPLL, NAB1, TMEM14A, FBXO40, HMG20A, FGGY, CCNK, MZT1, MRPL58, UQCRQ, MIR760, SNORA17A, RPL13A, AFAP1L1, PROKR2, RPS15A, ANG,
XRRA1, ATIC, IFNAR1, SGTA, ANKHD1-EIF4EBP3, CTDP1, SLC38A9, VTRNA1-1, CDC7, B3GAT3, CAT, FYN, CD302, KDM5A, MCRIP1, SCRN3, HNRNPH3, SNX17, COX18, P4HA1, HLA-E, CNKSR3, CEP162, PGK1, CPEB3,
WHRN, NRIP1, F9, N4BP2, KATNB1, TDP2, GRK3, MAD2L1BP, H2AC8, SPNS1, MIR4521, CASP9, VCPKMT, FAM174A, CINP, PI4K2A, PLXNB1, TRIB1, COPB1, PAPOLG, FAF1, UBE2D4, CNOT9, BRD4, SNORD96A,
FCAMR, AGXT, ATAD3A, GATB, KHNYN, ZNF69, ZNF100, RNASE2, ARNT, CDCA8, PTRH2, MIF4GD, CDCP2, SRP68, CEP57, CHURC1-FNTB, RAD21-AS1, ZNF384, ZFP91, PINX1, EMG1, ZNF217, JDP2, MIR3651, LINS1,
VHL, RBM7, DDX6, MIR1539, POGLUT3, DDX20, RPL36AL, DCAF8, DRC3, MIF, RLIM, FAM53C, ZNF547, LOXL1, TXNDC12, CCDC14, CASS4, BTG1, EIF4EBP3, NOP58, BDP1, CAP1, MUSTN1, NIT1, CALCRL,
PER2, HSPE1-MOB4, GALNT4, MLLT11, TP53TG1, MTARC2, ESYT2, MRPS15, F10, UQCRB, RFX1, CXXC1, NUPR1, AKR1C1, RHOB, ACAD8, PREPL, FEM1B, UBE2H, CPAP, RPS5, NCSTN, PCLAF, CHMP1B, LIPT2,
GFI1, MIR4482, RNASET2, ZEB1-AS1, NIFK, ZNF548, SYNGR1, NAPA, TMEM217, COMMD9, ANLN, SNAI2, TMEM9, VAMP5, MOSPD3, TMEM60, PPP1R15A, MAP3K14, AANAT, HACL2, CFAP36, CLCN4, SNX33, FST, ANKRD26,
SEC62, GALE, ANP32B, CHMP5, PPM1B, TMEM222, DLEU1, HCAR3, CEP135, ZNF24, RBM45, MAP2K7, PTGDR2, HSD17B4, EIF5A2, SLC22A11, P2RY8, ZNRF1, PLPPR1, FAM133B, NISCH, CCDC71, CRKL, IFNGR1, MRPL22,
MSL2, MIPEP, ATP6V1A, FUT5, WDR89, IFT38, SASH1, HSD17B7, RBM15B, BUD13, ATP6V0CP3, HP, CAVIN2, SRSF6, FANCD2, OSBPL6, TRIT1, NAXD, TMEM186, HSPA8, GPAT3, MIR564, MRPL45P2, POLQ, XPNPEP3,
ERCC5, LINC00471, CHAF1A, EPC1, PCBP2, CYB5R5, LRRCC1, PELP1, HBS1L, H2AC12, HRG, SLC25A28, R3HDM1, REEP6, MTF1, UFSP2, ARL4D, EIF1, MLLT10, NCOA3, CCDC6, REV3L, REL, CEBPG, MIR1322,
CDNF, POP4, MRPS5, UAP1, CHTOP, VSNL1, PHIP, SDHB, ISOC2, SWT1, NKD1, SMC4, KYAT1, CCDC146, ZNF114, MRPS16, CREBZF, HEATR5A, NSUN4, USP36, SEC16A, LSM4, TRMT1, G3BP2, FAM131A,
TPD52L1, PSMC3IP, NTHL1, DEFB1, DNAJC11, NUP98, MIR638, GATA2, DPM1, TMEM170B, ANAPC13, LZTFL1, AP2A1, TMEM14C, STX16, TMEM43, TSNAX-DISC1, MXD1, PNN, ZNF572, ARGLU1, TLN1, MRPL2, TTC9C, PANK3,
IST1, ZFAND3, CAHM, SSX6P, PPP3CA, G3BP1, TXNDC9, SRRM2, DDX27, IMMT, GCLM, NLRC4, RETREG2, ELOVL2, SERPINA6, LYSMD1, ZNF711, ATP5MC3, ECI1, C1D, ATG2B, ATG4B, ZNF500, FANCL, SDAD1,
CYP4V2, SUGP2, RPL19, EXOSC1, ISG20, TDRD7, RPIA, BIRC2, POLE3, RNF39, TAF10, ZBTB10, FER1L4, URGCP, XTBD1, SLC9D1, PLEKHA3, ATP6V0E1, KSR2, IPO13, LTA4H, ADH5, RILPL2, ZBTB25, HIVEP2,
SCNM1, ZNF461, ATG7, AASS, FGG, MRPL19, ECD, TIMM13, RAMAC, SEC23A, MIR3129, POLR1A, KDM6A, ANKRD53, NFE2L1, SNORD104, TMED9, INO80B, TBCCD1, COA8, ATG16L1, CDC42SE2, KPNB1, MBLAC2, PAQR7,
STC2, EEF1B2, PON2, CEP68, PDAP1, DDX19B, ZNF501, PDE4DIP, NAA20, RCE1, RNF139, SCN8A, RBM42, TYMP, ESPL1, TMUB2, ELOVL6, F5, SLC34A2, ENTPD4, REXO4, QDPR, SELENOP, SELENOI, ABCF2,
CBS, ZNF641, ADCY10, CENPW, CNOT2, POLR1F, ALS2, NDEL1, UBL7, LAPTM4A, PIPOX, S100A9, KLHL24, CLDN12, GTPBP10, BANP, WDR64, CC2D1A, RNF114, BBX, ASNSD1, COX5A, TSLP, ZFP36L2, DLX1,
TBC1D24, LDLR, SLC5A9, PKIG, SNRPF, MEST, NEURL2, BUB3, ZKSCAN1, ARFGAP1, LONP2, HAT1, CCNT2, FAM120B, MYL6B, NR2C2AP, COA4, SERINC3, ZNF48, HPCAL4, RPN2, TMEM63A, MAP3K12, SLC25A10, SLC7A5P2,
RPS7, CBR4, POLR3E, RPL18, KRABD4, LACC1, SPRY1, MIR300, PCK2, LOX, SCLT1, MEIS1, HERPUD1, ATRN, PAXBP1-AS1, PRR5-ARHGAP8, ZC2HC1A, CDKN3, BBOX1, RNF2, U2AF1, KIF9, RPL13AP5, PLXNA2, GORASP2,
ATP5F1C, GALM, SESN2, DTYMK, GHITM, INCENP, OTUD5, SMU1, GFM1, USP3, ZNF397, DNAAF5, SOAT1, DLEU2, ERAS, ANXA7, CALCOCO1, LCAT, MLH3, MRPL57, MYORG, CHPT1, GTF3C2, TTTY12, USP2,
GCH1, TSC1, PEX13, ZNF526, AVPI1, CHST14, STAU2, PRELID2, USPL1, VAT1, RPL13, MRPS31, H2BC13, SIPA1L3, CAMK2G, PHTF2, PCID2, FZD4, GNAI3, DXO, VTRNA1-2, GPLD1, SOX30, SLX9, ARL6IP1,
SRSF4, MDM2, SPAG16, ZNF101, RNU4ATAC, TRIM25, TAC1, TEN1-CDK3, LRRC27, HTR7P1, RPL36A, DBI, NMT1, CUEDC1, CLDN22, ARHGAP24, EXOC8, NME9, EPM2AIP1, TPR, GAR1, FBXO48, CHST10, SLC8B1, LRRC4C,
NICN1, LYN, NCEH1, NHEJ1, PTPN23, PRPS1, RAB30, ATG3, PHKB, CRADD, REP15, ATXN1L, RNMT, GYS1, MAP3K8, LRIG1, PCNA, KIFBP, PPP6R3, DSP, USP49, HBP1, FOXF2, AHCTF1, ARL4A,
GDAP2, CPS1-IT1, TPK1, UBE2F, RSF1, LMTK3, LCE2C, CREB3, CSTA, ASCC3, SAC3D1, ZCCHC8, SNORD12B, CCDC40, RNF11, INTS2, WDR59, CTH, KNG1, ANKMY2, SPP1, GTF2IRD1, ZNF503, CD109, RPLP0,
XRN1, TOMM20, PA2G4, MRPL30, ZC3H7A, CETN2, RB1CC1, RALGAPA2, GMCL1, ZNF747, PFN1, STARD4, PSMD5, GET4, MTMR4, CLTB, ZNF518A, ALG12, H2AC17, RBBP4, FAM149B1, AZIN2, FBXO15, TRIM37, PDS5A,
NPC1, H2BC4, TRIAP1, ARPC3, CNOT12, RBP4, CIRBP, LRG1, FGL1, TUT4, ATAD5, RBM10, PAPSS1, DBT, ZBED3, GPCPD1, SEPHS2, ZNF644, IFIT1, LIMS1, MTTP, RBM22, ZFYVE26, MIR3928, NUDT4,
DDC, MSRA, MRPL15, CYP2W1, PHLDA3, NSL1, ITPR1, ABCD3, CDK13, NUDCD2, UBA6-DT, SP8, ING3, DYNLT3, GNMT, C4BPB, NAAA, ZBTB43, TRMT1L, EXOSC5, KLF10, PMPCB, RNF123, RBMX, MINDY1,
ZFAND6, GTF2I, SF3A2, KIAA1143, HPD, MARS1, CDC37, PSMB5, ASGR1, ARSB, NEMP1, SLC35B4, CDCA5, BPIFB2, NR1H2, RPF2, SH2B3, SELENOS, SERPIND1, H1-10, FAR2, TNFSF14, KLF6, NUDT3, KPNA4,
FAM186A, CCNP, ETV1, DNAJC22, UBE2J1, APOM, PJVK, MT1F, TM4SF1, DCP1B, GPBP1L1, SNHG7, ABT1, BCL2L2, SNORD42B, DPF2, PYGL, GPATCH1, MRPS21, NFIL3, SLC20A1, MIR296, CRISP3, PRECSIT, SMARCD2,
MTHFSD, APOB, ZNF611, NPM2, RAB20, OAT, CNTROB, CHMP2A, ARHGAP22, DMTF1, HAGH, ANKHD1, IDH1, TMEM216, KCTD16, PSMD6, EPS8, ECPAS, PBLD, ALDOA, F12, IKZF5, CANX, RMDN3, SEC24D,
IDS, NCBP2, PRODH2, LYPLA2, EEF1A1, RHOA, MRPS10, CES1P1, PPP6R1, RPLP2, TRIB3, C5, NME6, TTC39B, POLR3A, TMBIM4, PHC3, MRPL40, RBPMS, RPN1, TF, HCAR2, NBR2, IFT70A, POLR2D,
CGNL1, BUD23, ITGB3BP, COX16, CTU2, APOA5, ZNF460, PMM1, DPP9, HEY2, YTHDC1, PCNT, ASMTL-AS1, HNRNPA3, PITPNA, HNRNPC, ABAT, RNF185, RABIF, SOD1, CLK1, TMEM147, TRMT10A, ZNF616, PRC1,
XRN2, CES1, SIRT1, HMGCL, C1GALT1, ADH6, TIA1, HSD17B7P2, TMCO6, AMACR, NGEF, TENT4B, PSMD9, TK1, POLR3G, CNOT1, COG6, ZNF182, RNF144B, RASAL2, H1-4, UNKL, AP1AR, RPPH1, COPZ1,
GGCT, CDKN2C, DCAF4, POLR2B, DNTTIP1, FOXD2, NCAPH2, SBF2, AAMP, SLC16A5, RBM4, LINC00112, IER3, GABARAP, SENP7, CYP3A43, PRSS55, RANGAP1, RPL37A, ANK2, MTHFD1, SLC5A11, BPGM, CDADC1, ALDH2,
MIR484, CSDE1, CEP290, MDC1, CARS1, KIF11, EPAS1, SQLE, PSMB4, HSBP1L1, DDA1, TIGD4, NAGPA, STX18-AS1, KCTD2, PHPT1, EXOC3L4, GBA3, SLC25A37, ADRM1, NLE1, ASNS, WDR6, NCOA7, HEBP2,
PER1, LMTK2, PTPN11, PRKRIP1, PPP1R15B, SQOR, DAP, SUPV3L1, TMEM160, CIAO3, NINJ1, HOPX, MAL2, FANCB, LTBR, NR1I3, CSNK1G2, SNTB2, RPL10A, DHX37, ERCC8, FZD5, ZRANB3, FAM177A1, DTX4,
GOLPH3, CPSF6, ZMPSTE24, ABHD13, LINC00111, TRIML2, DNAH6, SELENBP1, PMEL, TMEM154, LARS1, GOLT1B, ABHD1, SHMT2, PWRN1, PLEKHH3, RETSAT, MIR4757, CRIPT, CDHR2, MAD1L1, SNORD49B, HMMR, TSEN15, COX5B,
SERPINB9, ZNF721, SAMM50, CLK4, UFM1, ADGRE1, ERLIN2, POC1A, MIMS1, TLR9, HPYR1, ARAP3, CDKN1A, ANKRD42, MAPK6, ZNF91, RICTOR, DDX19A, YWHAEP7, RAB33B, IL38, ANGPTL1, SPOCK2, TDRG1, SHQ1,
AARS1, GPRC5C, MAP3K13, TIMM50, EARS2, SP140, ZC3H10, NEDD8, FAHD1, ANKRD13C-DT, CRNDE, WDR25, RFXAP, LCMT1, FNDC3B, RPL21P28, ZNF324B, MMP19, MNT, CYB5B, EEIG1, DUS3L, ADAT2, TMEM14B, INSL6,
CHD8, EPB41L5, CEBPB, SERTAD2, APC, KIF15, MAEA, TMEM175, FOXM1, EIF3H, ZNF714, DCUN1D2, DMXL1, LLPH, TRAPPC2B, FUT1, VKORC1L1, CCDC27, TRIM23, PAK1, GNB1, ZNF14, PIM1, MIR140, STRAP,
SUGT1, DNAJC27, FBXL13, GNG5, AGAP1, CBX5, BICDL3P, RAG1, NAA80, SNORD49A, SLC10A1, ZMIZ1, GAK, CYP4F3, PPARGC1A, SOCS2, RNF44, DYNC1LI1, MTCH2, TNFAIP1, FAM47E, ACP1, CDC37L1, SEMA4C, CIRSR,
CHAC1, ARPC1B, ABCA6, SRRT, INTS11, FBXO34, DUSP1, SETD5, DTWD1, SKIC8, CCN2, MIR4665, ZNF669, CARHSP1, AHCYL1, UGP2, ZNF622, INKA2, ZFP36, NID1, NCK1, AGK, RNPS1, MBIP, SYNCRIP,
PPFIA3, IRF9, RIPK2, KDM3A, UBE4A, ORC1, SNRPE, DCTN5, CYP27A1, CLCF1, PRMT5, VAMP8, CSTF1, ZNF148, PPP4R3B, CS, PWWP2A, GIT2, PALB2, ATF7IP2, MCM3, FOXA1, TAF1A, FARSA, ARMC10,
MIR3191, FAU, HIRIP3, NOL11, NEU3, FAS, MPG, CCDC88A, FHIP2A, CLPB, CXCL17, LCMT2, MIR4754, MRPL44, ERBB3, SERPINA5, APOH, FGFRL1, SEPTIN10, PRDX5, CDK5RAP3, ZNF248, ADPGK, CP, SLC25A45,
FAM180B, LDHA, DESI2, GIN1, RACK1, CRELD1, VMP1, NR1D1, ADH4, HDAC3, OIP5, PKNOX1, COQ2, LENG1, POFUT3, DENND3, SRF, CCDC59, ODAM, SMARCAD1, ETFDH, SERPINA10, RNF14, BRCA1, GPATCH11,
PLEKHA8, GPRC5A, ICAM4, NAA30, PDXK, SLC9A1, ARL13B, EIF4B, HAUS6, EIF3D, UPP1, A1CF, LASP1, ACTR3, ARL15, ZNF490, TOP1, SPNS3, PARD6A, DNAJB12, CUL3, TMEM18, PRRG2, EPS8L3, ZNF414,
LYRM7, ELMOD3, UBL3, ETV4, RALB, DCTPP1, SMPDL3A, STXBP4, PNPLA2, EMP2, TMEM42, CYBA, IFITM3, SUMO2, TMEM33, ZNF706, GSK3A, NOM1, ABHD8, CYB5A, RND1, ZNF749, ODF2, KLHL12, GPR108,
ATXN1, VTN, SSH3, NPHP1, PLRG1, TMEM106B, SAP30BP, ZSCAN32, NOSIP, POLR1H, ACCS, CNOT4, UNC45A, VPS45, HGD, MDN1, COMMD2, HPS4, CTSA, SLC30A9, LGMN, SLC5A6, SFXN2, DRC8, FASTKD3,
GATD1, PUS7L, ZNF394, VPS37C, YIF1B, THAP12, MIR138-2, RELL2, SHF, RPL22L1, CYCS, RNF166, IFITM2, TXNDC11, PUSL1, SERPINF1, PSMA6, AGPAT1, CCT4, KIF20B, MYBPHL, IMP3, POLD3, SMTN, PWP1,
RPP14, CHSY1, FOXN2, CBX4, ACOT1, EEF1G, APOC3, CIPC, IFT81, PMS1, MRPL55, MOCS3, MIR143, AGO3, TMEM190, SLC33A1, EFNA1, PARN, DPH3, TMEM198, UGT2B7, ACE2, RANGRF, FANCA, TSPAN33,
EXD3, ZNF593, DHX33, IFT70B, PIGF, INPP5B, APPBP2, SEC24A, MAD2L1, NTMT1, MIR3148, LINC00467, GEMIN7, SH3TC2, COX11, SURF6, ZCCHC3, RABEPK, UBFD1, ZNF335, CCDC86, DDX59, TMEM143, PURPL, HYOU1,
SESTD1, NSMCE1, NUP93, DHX34, METTL5, H2BC15, STX16-NPEPL1, MAP2K1, GNB4, EPB41, ARMC5, PRPF38A, ARV1, APOC1, SNHG11, PRPF40B, SLC7A6, NUDT4B, SPOP, LRP10, TRNP1, SS18L2, WASHC3, MAT1A, SULT1A2,
MPND, SLC25A33, TCEA1, MARCHF8, COPE, ZNF266, AGER, CHMP2B, PSMB3, IFT172, MIR4437, VEZT, OGFOD2, EXOC6B, ADAR, RRBP1, YARS1, TARS1, LAP3, PDCD2, PARL, PRCC, SLC22A17, EPB41L2, SH3PXD2B,
ATP6V0E2, DCUN1D5, LRRC57, TTLL5, AHSG, KCTD20, ETNK1, PCCB, ZNF488, STK38, KNTC1, SLC25A15, ZNHIT2, AURKB, BLCAP, HEPHL1, RNF149, TRMT44, FBXL19-AS1, DNMBP-AS1, PPP1R3F, MTUS1, ZNF781, TSC2, DNAJC5,
NEMP2, NSMCE3, ARID5A, ZNF577, GBP1, IARS1, DDRGK1, HOOK2, NOL9, ZNF766, HACE1, VNN3P, ARHGAP1, C2CD5, MIR1915, CFLAR, BDH2, TTC14, TRAF3IP2-AS1, H2AC7, ARIH2, ANKRD2, HEATR5B, LTN1, CCND2,
SGO2, COG2, IQCH, NOP53, SNRPA1, HNRNPUL2, SCAF1, ZNF772, PGLS, PBK, EPRS1, WDR7, FOXA2, SERPINA11, PRRC2C, H4C3, ABHD3, TRAK2, GUSBP11, TSPAN31, AGA, SLC38A1, LACTB2, ASB3, MRPL54,
SLC25A16, PSAT1, ZNF2, HSD17B1, NHP2, NAF1, CRBN, HES4, RTN4, TBR1, ASL, AHCYL2, MRPS30, WDR90, TLCD2, RNU6ATAC, UTP23, BCL2L1, STARD5, UVRAG, ENPP3, MPV17, NDUFA8, LYPLA1, RSU1,
MRPL37, CDS2, RAB39B, CHCHD1, GADD45A, PDE3B, TNFRSF21, DCTN2, FDXR, NADK, ZBTB11, MRPL52, ARSK, FAM111A, ZNF566, MID1IP1, NUP153, CENPE, ZBTB44, OXNAD1, NFKBIA, SRD5A1, INHBE, MIR4734, MORC4,
PTCD3, SLC25A43, ARMC8, GM2A, WDPCP, TMEM91, TECR, PPME1, RAB7A, FLRT3, NOP2, SLC25A4, ARHGAP26, PCNX3, PRDM16-DT, RYR2, ACSL3, RBP5, PLA2G15, NIF3L1, SEPTIN2, RANBP2, RPS6KB2, POP7, TOM1L2,
NEK9, SFR1, CASC3, SP5, TBC1D13, SIRPB1, IL6R, CYP27B1, APH1A, SNX27, OAZ1, ECH1, SLC25A18, YIF1A, CCNA2, ZNF626, FGD4, TMEM168, AGTPBP1, NR2C1, CD164, RSPO1, STMN2, BATF2, DCAF13,
TXLNG, NHSL1, UMPS, ALKBH3, ASAH1, SLC7A11, VKORC1, HULC, ESRRA, OGDH, DNAJC19, WDR33, PUM3, ITGB1BP2, VPS37B, ATP6V1C1, RNF138, MITD1, COX8A, LDHD, SACK1D, PCBP1, SLC25A29, SKA1, HAL,
CEP89, YKT6, TMEM255A, PRKN, H2AC6, TMX4, ATP1A1, BATF3, NUP214, ATP6V1D, FBXL18, SLC19A2, CA5A, INTS3, ZC3HAV1, NARS1, DLX4, TRA2A, MASTL, SIRT2, POLR2K, DNAJC30, FUCA1, VRK2, LINC00293,
RAB11A, APOL6, JOSD1, GATAD2A, H1-10-AS1, FBL, PLK3, ZNF527, FBLL1, SRRD, KLHL18, ADAM9, KIF23, PHGDH, CWC25, TRMT10B, PEBP1, BOD1L1, CRY2, MORN2, JMJD6, PALM3, LENG8, XYLT2, CEP78,
SUPT3H, NDUFA1, PPIG, PAFAH2, MESD, CCNB1IP1, GPR153, DCUN1D3, CCDC47, GGCX, RNF43, MUC16, SLC17A1, TCERG1, PRM3, NKX2-1, PHF8, ABCA11P, PPP6C, ANP32E, SCAND3, WASF1, CEP63, CHURC1, KMT5A,
RPL34, RAD23A, SLC2A4RG, CAB39, CDC42, ZNF81, YPEL5, APOA2, ZBTB40, PQBP1, CENPK, CHID1, RPL24, ALG10, STAG1, MIR3648-1, UBOX5, RPS29, ATP1B1, NCOA5, RAD51C, MORC3, DHPS, MIMT1, KANK4,
COX20, KLHL28, DGUOK, NR0B2, FOSL1, UBE2Z, MST1, EMC9, MED1, DCP1A, CAST, ATG5, RDH11, STARD7, RPL26, DGCR8, ATG2A, PCGF1, NCAPD3, AMZ2P1, NLGN1, FHL5, UBR4, MRPL49, TSLIG3A,
GPX1, UBLCP1, UQCRFS1, BCL2L13, CAMK2D, ZNF569, NUDT9, DLD, MIR623, MRC2, TCF12, EIPR1, PARP4, NEDD4L, MIR639, SRSF7, ETFB, NOCT, HMGB2, KPNA1, WAPL, LETM2, SEC13, IL32, MOGS,
HIPK3, ATP6V0A1, AMZ2, RAB21, GARS1, ACTB, ORM1, TBL1X, ZNF224, LGR4, MMP15, ZNF805, CDKAL1, DOHH, RSPH14, CAPS2, SERPINB1, PCSK4, TMEM72-AS1, CLCN7, METTL14, XPOT, HMGN4, CLPTM1, BAK1,
NR4A3, H2AC21, SF3B5, SYNJ2BP-COX16, CCDC121, SULT1E1, PUS10, UBE2W, BLTP3A, MDM4, MSANTD4, TYSND1, NOP56, NAA50, TRIM15, DIRAS3, TNFSF13B, ZNF324, SLC17A5, ECE2, TIGD2, TMEM131, VCL, RTKN2, RCCD1,
POLI, LEAP2, PYCR1, SEC14L4, HRCT1, DDX51, IGDCC3, KIAA0753, HNRNPAB, EIF4EBP1, OSCAR, PNPT1, SS18, RNF145, BRCA2, PPP1R13L, PANK1, PPP4C, ZNF625-ZNF20, ZC3H4, U2SURP, MON2, AQP9, CDC26, RPL36A-HNRNPH2,
CDC42EP4, RDH14, ZNF57, TAF5L, RPS19, CCDC159, ANKIB1, CFAP144P1, SPATS2L, RAB14, RBM43, PIP4P1, CCDC9, ALDOC, CISD1, ZNF429, MIR4257, SNX3, CDIPT, CFHR4, SLC45A4, CCND1, ZNF155, RNASEH1-DT, RARA,
CTNS, JUND, SNORA84, CRLS1, DBP, WDFY1, PSME3IP1, YIPF3, SNRPD2, SREBF2, ERI1, ENAH, RPS3A, LSM11, H3-4, HNRNPH1, MRPS17, APRT, B4GALT5, MBD4, PSMD8, ISM1, TATDN3, PPFIBP1, RBM18,
SLC25A11, LRCH4, SIAH2, FHIT, GBP2, GTF2A1, MIS18A, RAB27A, CNIH1, BUD31, APOF, FBXW2, SERPINB8, IER2, TRIP4, SUCLG1, GLS2, RRP15, GTF2F1, AIG1, ARL17A, SMARCAL1, MIR376A1, GON4L, ALPK1,
YAP1, TSPAN4, CERT1, GBA2, NSUN2, ISL2, XRCC5, RPS16, DUSP10, CREB3L4, PTP4A1, TSNAXIP1, CSF2RA, ATG16L2, RGN, ATP5PD, LCN2, PRR13, ALDH4A1, ZNF625, CLDN24, ADIPOR1, ORM2, PEAK1, TUSC2,
SNX5, ZNF221, WIPI1, ADAMTSL4, RAD23B, NDUFAF2, CDA, PDP2, PFDN2, SREK1, ATAD2, DHODH, PELO, ENPP2, DUS2, ZNF479, PIK3C3, PLEKHG2, RPRD1A, RPL23, RNF20, TBC1D2B, AP1M1, PANK2, MANBA,
TCEANC2, PLA2G4F, ATP5PO, GALNT10, CNP, EID2, SAFB, UQCRC1, TMEM184C, KRT17, RSL1D1, TM2D1, MCL1, EFCAB7, EID1, MIR100, NOC3L, CHMP6, GAS5, GFOD1, TIMM8B, MPV17L, TOX4, LINC00273, EPC2,
ZNF195, HLCS, COQ7, PARP10, CUL2, INO80B-WBP1, RHBDD2, KIAA1328, SUMF2, DKC1, SPTLC1, IDI1, CDK5RAP1, LUZP1, NUP188, CENPU, TMBIM1, ZNF638, AKIRIN1, COA5, KBTBD7, RIOK2, TTI2, MAPDA, ADGRG3,
MSMO1, IFI30, IGFBP1, PLCB1, VCF1, POLR2M, TBCD, CUTA, STXBP2, FHIP1B, AFF1, MRPL17, DIDO1, SDCBP, ZSWIM7, MLXIPL, IPO4, ROCK1P1, ELOVL5, ZNF44, COX19, ABRAXAS2, TTYH3, CCT6A, CCDC90B,
RANBP10, MVK, BIN3-IT1, HEBP1, RRN3, SNRPG, FAM185A, LTV1, PHF21A, DDX5, AKT1S1, GRIPAP1, SLC16A9, SLC9A8, TINAGL1, EPG5, RBFOX2, TMEM231, TRIM56, GOLGA4, HMGN2, P4HB, ZNF17, HCFC1R1, IFT52,
NUDT16, ELP2, AP1B1, IGFBP4, NFATC3, MDH1, ISOC1, IMPDH2, DAGLB, SRXN1, NARS2, ABHD11, USP37, RFC2, PSTPIP1, LMBRD1, SMARCC2, NEAT1, FRAT1, DCAF12, TMED7, TENT5A, TSFM, KRCC1, FKBP15,
NFX1, PNKP, NDUFS5, TRMT6, LATS1, CDC27, AAGAB, PALMD, LSM1, RAB40C, CEP95, TMCO2, SH3GL1, RBM39, CCP110, SLC9B1, PDE4A, HSD17B11, S100PBP, NDUFA6, MGST1, ZFYVE27, AKTIP, STEAP4, TSPAN1,
DEGS1, CNPPD1, MIB1, ACTR2, RNF40, MRPL3, RNF168, UBQLN1, POLDIP3, PALS1, ETF1, RABEP2, AP1G1, HELZ2, ACSL5, FANCF, NCBP1, ARAF, UGT2B4, CLGN, STT3B, KRR1, GPR3, SIDT2, HADH,
PRMT3, LCLAT1, GPT2, ECSIT, IFT20, MIR4453HG, CLUH, FRA10AC1, SLC25A51, DCAF11, ACAT1, LRP1B, MOK, PTAFR, TSPYL2, TESK2, ZDHHC5, PIP5K1B, ENSA, TRNT1, FAAH2, NDUFB11, CEMP1, TRAPPC12, BLOC1S3,
CCM2, SIRT4, METTL23, PXT1, CDCA7, ILF2, ACAP3, WDR48, VPS26B, PPP2R5A, SLC39A11, SNORD12C, UNC79, PPP2CA, CMTR1, HNMT, SAT2, ABCG1, REEP4, DCAF10, FAM32A, STK11IP, ZNF277, STAT2, CALCB,
ITGA1, ASGR2, DAB1, CCDC89, CDKL4, ACAD10, TUBB2A, ERRFI1, TMEM212, YIPF4, ZNF700, MBL2, CES4A, POLRMT, YIPF5, WRNIP1, WDR4, HAUS3, POMP, ILF3, RBBP5, WNT5B, RSRC2, NECAP1, PCYT1B,
ZNF543, SYNPO2, AURKA, COQ10B, PABIR3, DCAKD, HINT3, FEM1C, HSPA6, VILL, SLC35D1, SUPT7L, RCN1, RILP, ZNHIT6, CARD16, PCF11, OSGIN1, RAD51B, CHKA, NDUFA10, SERPINA7, CCT2, GMPR2, PLK4,
MRPL36, U2AF1L4, SPATA2, DDX42, SULT2A1, SH3RF1, RIPK4, PPP2R2A, VAMP1, IFRD1, AKAP8L, ZNF230, CBX1, CDHR4, DUSP23, PRPF4, STAT1, ESCO1, INHBC, CEP70, CDC40, COASY, NADK2, TENT2, HACD1,
CCDC12, ZMAT2, CHCHD5, VPS4B, QTRT2, BORCS5, ANKZF1, RPS19BP1, EIF2S2, RECQL, MATCAP1, RP2, SPATA41, GOT1, MIR3610, HSPA14, SPR, MED20, RNU12, RPL9, GRHPR, MAP1LC3B, UACA, BCRP2, CA12,
SERPINF2, PRKRA, H3C4, ZFP91-CNTF, ZNF552, SHTN1, ANKRD34A, CA8, CXADR, ANXA9, PFAS, CXCL2, DHX57, ASB13, NUDT7, KEAP1, CYB5D2, OTUD6B, PPIB, BIN3, MAFF, TMEM139, THUMPD1, TDRD10, TNFRSF1A,
KPNA3, C2CD3, HNRNPUL2-BSCL2, ROMO1, OOEP, PPIF, ZNF391, MIR376B, PPL, TGFBR2, BRMS1L, FNBP4, KIN, RGL1, MON1B, FRG1, GOSR2, BST2, CLTA, MACO1, THSD1P1, BARD1, FFAR4, GSTA4, FCF1,
FNTB, SNORD6, BTF3L4, SPICE1, TRAM2, PKIB, UVSSA, LINC00488, ARMC6, COQ5, ELMO2, MIR4741, DNAJC1, ELP3, SMG7-AS1, DEF6, GFUS, STAT6, ZC3H12C, ZNF660, H2BC7, LRRC1, SMAD6, DDIT4, RSBN1L,
KLHDC3, UBE2F-SCLY, RHBDD3, PACRG, ZNF445, PSMA3-AS1, ZFPL1, MYCN, PCGF5, SCD, RAB3A, MAT2A, TCF3, BRD10, NUMB, IPO8, NFIA, CDK2, CCDC66, MCAM, HDAC5, ARID4A, SHPK, HPR, TXNL1,
ESS2, PPP1CB, RWDD1, ALOXE3, ZNF181, VWC2L, KRABD5, CCDC122, KLB, MRPS7, SPIN1, DMAC2, MRPS2, AASDHPPT, LAMTOR5, JPT2, ZNF816, SNHG10, NAMPT, TCHP, RASSF8, BCAS2, GPATCH3, STK40, PDLIM7,
TCTA, YTHDC2, EXT1, SHE, FLOT2, ALKBH5, TULP3, POFUT2, DHRS4, CITED2, GALNT11, MX1, NCOA4, HLF, C3, EGLN2, PJA1, AP2B1, PROS1, ZNF442, KPNA6, TPX2, WBP2, NUP58, PRMT1,
RRP1, PRKD3, MMACHC, MAGI1, DNM2, UBAP1, TBC1D17, DDIT3, ZFAND1, PRPF38B, APOLD1, VASN, NFKBIB, LARP7, RBL1, TAFAZZIN, CNN1, TFAP4, SP140L, UNC93A, RFT1, RPS24, RNGTT, SYT11, CIMAP1C,
ATP5IF1, RGR, EIF2S3, CYP51A1, KRTCAP2, AXDND1, ODC1, TIMMDC1, PRMT9, TRPM2, FAM76B, NFE2L2, TINF2, SLC37A4, NDUFS4, SLC67A2, VTRNA1-3, PAF1, HPX, SNX21, TMEM242, MIR4738, SDR39U1, ATP5MC2, C1RL-AS1,
HK1, C1RL, IPPK, ATAD3B, ATP5ME, ADAM17, TRIM33, PRDX3, RRP1B, RALY, ABTB3, ETV5, NKIRAS2, ANKRD28, TPGS2, WASH2P, COX6B1, METTL3, NUSAP1, FOSB, PCDHA5, CCNT1, RNF6, NRBF2, OSGEPL1,
SDC2, GUK1, MIR3188, CAMKMT, TTC28-AS1, TMEM205, CD274, BTD, POLR1C, POLR3H, HEXIM2, RAB1A, CTBP1, KXD1, POT1, KIF18A, RNF7, MCOLN1, FXR2, PSMA3, TXNDC17, TRMT5, SFT2D3, HAX1, ARPC5,
CUL1, MYL6, SEM1, SOD2, ARF4, OTUD7B, CCL20, SLC22A31, EIF4A1, ZNF428, IRF2, CALM2, EXOSC9, RAF1, NDUFB6, CYP24A1, PSMD12, ABHD10, AREL1, LGALS8-AS1, DIAPH3, RPS27, DUSP6, DHRS4L1, ACTA2,
KIF3B, CDC42SE1, MIR4442, CASP4, N4BP2L2, UBE2B, ACYP2, EDEM2, ARHGEF12, IRAK4, TP53I3, RANBP6, SAP30L-AS1, TXN, CTNNBL1, MRPL38, CEP83, ADAP1, PHB2, HM13, KRT23, AGBL5, TNRC18, PYROXD1, MTMR9,
EIF2S1, SLC25A12, SWI5, PARD6B, OAS3, OTUD3, CEP44, BEST4, CTSC, PRM2, MRPS9, ABCC11, SNHG12, PYCR2, PSKH1, CDCA2, FAM167A, TNFAIP3, PNPO, CSNK1G3, FBXO32, SPRY4, S100A14, LUC7L2, HKDC1,
UNC50, PGAP2, ALDH18A1, SGPP1, MIR3939, EFNB1, UBP1, EPHA2, BYSL, HYAL3, RASSF4, UBTF, SETD4, DHX36, SACM1L, ITGAL, TTC21B, COG8, ALG3, STAR, EBPL, XRCC4, NINL, NDE1, RRM2B,
IER3IP1, SP2, HMBS, KMT5C, HERPUD2, METTL9, ZDHHC4, GNB1L, MRPS23, CDT1, AKR1A1, MRPL32, PTPRG, EIF4E2, ADGRF3, CTDSPL, ELOVL3, SIRPA, MAPK14, CEBPA, IFT80, SRFBP1, CCDC18, ETNK2, LINC00469,
DGAT2, CD68, UEVLD, PIGG, CENPH, HOXA5, ACOT13, PRDX4, METAP1D, PLEKHM3, BDKRB2, TFB1M, IQCB1, CEBPZ, RABGGTA, MYO9A, ITFG2, CFL1P1, FAM8A1, NT5DC1, OSBPL2, SNTB1, KMT2E, IPO11, WARS1,
PDE7A, H2AZ2, CAMP, ZNF784, TMEM167A, CCDC124, BCL6, LIAS, DHRS2, MAP3K11, PGC, ABCC3, IL12A, ZNF343, IFT122, SDHAF1, TIMM44, S100P, OSMR, RRS1, S100A13, PHF14, SERPINB9P1, MIR654, PDGFRA,
LIG4, VMAC, CALU, GPX3, LIN37, STX1A, MAOB, SARDH, NR1D2, CDK2AP2, ZFP69B, HAAO, ZCCHC4, SLC7A1, ODAD4, BLVRB, PHOSPHO2, GCDH, MAPRE2, TM2D2, IKBKE, MUL1, GLYR1, CCPG1, SLC6A12,
H3C3, SUMO1P1, IWS1, ISCA1, DYM, ALG1, TREM2, PSTK, MAGOH, TGFBI, FKBPL, NOLC1, PNKD, ALG13, NDUFS1, LPIN1, NUP35, PEX3, EIF2AK3, NSDHL, MBD6, DEFB122, ITSN2, CREG1, VBP1,
MIR4727, STOM, SAFB2, PITRM1, STAT3, GOLGA2, SNORD125, TMEM170A, DUSP16, KLC4, SUN2, LIG3, NRBP1, LMNB1, RXRA, TUT7, DNASE1L3, IRF2BP1, CLEC16A, PRRG4, FANCI, EXOSC4, IL4R, TNFRSF10B, TMEM114,
CAPN1, TMED5, E2F2, DAZAP1, LINC00921, NAT8, OR2S2, PSMD14, USP35, CNPY2, PRXL2A, GRWD1, LINC00254, TIMM22, ZNF345, PRCP, CACYBP, PTPRN, CCDC148, BAIAP2L2, SLC7A2, AKIRIN2, UBB, SMC2, HAUS5,
PLPP6, PRKAB1, NPAS2, ZZEF1, TPRA1, PIERCE2, LMF2, NDUFB2, RPL31, FXYD1, MIR3190, APTX, MDP1, SYNJ2BP, P2RX4, HAUS2, ITGAV, TBC1D7, ORC5, RNFT2, SNX13, TTLL4, FZR1, SOWAHC, DYNC2LI1,
COG5, FOXN1, FITM2, SNORD91A, RHOT2, HMGA2, ABCF3, AATF, PI4KA, ZNF225, ZNFX1, CPB2, RPL38, PTPRK, PLEK, TRPM7, ENTPD6, NDRG1, CCL13, ABLIM2, IFT57, ARL5B, NSMCE2, LINC00479, PARP2,
RFK, MORN4, TRMT11, MON1A, FUNDC2, MTRR, MROCKI, PCK1, WDR19, TARBP2, PDIA4, HDAC4, KMT2E-AS1, SAR1B, FASN, KCTD9, COL20A1, SNAPC5, THRAP3, FADS1, MAK, HDAC11, FLYWCH1, FABP1, AUP1,
MIR3661, DIO1, RC3H2, RTKN, MST1P2, LRIF1, MARCHF5, GPHN, ZC3H15, TBC1D22B, RHEB, F2, AKR1C3, MIRLET7I, TMEM202, FUBP1, TMEM140, ZNF337, NEDD8-MDP1, FLVCR1, WDR27, NTAN1, RGP1, KIAA0232, HSF2BP,
GPBP1, ST3GAL1, FHIP1A, CENPN, LOH12CR2, PRTN3, ZNF709, STAG3L4, FZD9, B3GNT2, SNORA70C, MAP2K4, PKM, GOLT1A, CHD2, RBPJ, PPP2R3C, H2BC17, ATL2, TMEM120A, MIR549A, LRRC75B, NUDT21, OPA1, MARCHF3,
TIMM21, RPS11, CDC6, DDI2, ZNF497, OGFOD1, SETD3, SNRPB2, H2AC20, RAD18, USP22, KCTD7, VIL1, F7, INO80E, TCN1, NIPA2, ZFAND4, SLC23A1, TET1, CEP250, TSNAX, PRIM1, LUC7L3, ICA1L,
RPL3, LINC00313, VLDLR, WASHC5, ATM, ZNF816-ZNF321P, C4BPA, HECTD1, NAPG, MIR592, UQCR10, CPSF4L, WDR74, MAPKAP1, CALCOCO2, PHF20, STX5, H2BC12, ATP9B, TYW3, SYS1-DBNDD2, PIP4P2, CSRNP2, CENPI, POLR2E,
MED13L, CHMP4A, FKBP9, SWSAP1, CTR9, SLC22A4, SERPINE1, NUDCD1, SEPHS1, ANKRD40, AMN, PHLDB1, EAPP, JADE2, BPNT1, SERPINC1, TSPYL4, SIVA1, CLINT1, AFMID, POLG, CD2BP2, RNF5P1, IPO5, GSPT1,
TEKT1, ANGEL2, PATL1, PCBP1-AS1
